GO term: phosphocreatine metabolic process
Species: Mus musculus
Database: Gene Ontology annotations
Description: The chemical reactions and pathways involving phosphocreatine, a phosphagen of creatine present in high concentration in striated muscle which is synthesized and broken down by creatine phosphokinase to buffer ATP concentration. It acts as an immediate energy reserve for muscle.
Identifier: GO:0006603
Synonyms: phosphocreatine metabolism
Parent terms: is a modified amino acid metabolic process; is a organophosphate metabolic process
Child terms with annotated genes: phosphocreatine biosynthetic process (5)
Aspect: biological process
Evidence codes: TAS traceable author statement

Genes annotated directly (2):
- Ckmt2 (creatine kinase, mitochondrial 2): acts upstream of or within, TAS PMID:11459927
- Ckm (creatine kinase, muscle): acts upstream of or within, TAS PMID:11459927

Further genes annotated to more specific terms (3):
Ckb, Ckmt1, Rnf7
